Organism: Mus musculus
Source: miEAA, GO Annotations indirect mature

microRNAs (3):
mmu-miR-409-3p mmu-miR-24-3p mmu-miR-340-5p

microRNA set: clathrin vesicle coat (GO:0030125)
